# Echovirus E14 VP1

Organism: Homo sapiens
Source: Enrichr library Virus-Host PPI P-HIPSTer 2020
Set type: human proteins that interact, or are predicted to interact, with a virus or viral protein
Resource: http://phipster.org/

Genes (49):
ATM, BAG3, BRCA1, C4BPB, CD46, CD55, CD8A, CFH, CFHR1, CFHR2, CFHR3, CFHR4, CFHR5, CSMD1, CSMD2, CSMD3, CSNK2A1, CSNK2A2, CTNNB1, DIAPH1, EP300, FASLG, FBLN7, FN1, GABBR1,
GRB2, ICAM1, LILRB1, LILRB2, NPM1, PFAS, SELP, SFN, SRC, SRPK2, STAT1, STAT3, SUMO2, SUSD4, SVEP1, UBC, VARS1, VCAM1, YWHAB, YWHAE, YWHAG, YWHAH, YWHAQ, YWHAZ
